Organism: Drosophila melanogaster
Source: FlyEnrichr library GO Biological Process GeneRIF
Set type: genes linked to the term through PubMed papers that mention both

Genes (10):
47092, Actn, Calx, dpp, Egfr, how, Rho1, Rnp4F, rump, Stat92E

Gene set: negative regulation of RNA splicing (GO:0033119)
